microRNA set: ZBTB21
Species: Homo sapiens
Database: miEAA, miRTarBase mature

microRNAs (30):
hsa-miR-6845-3p, hsa-miR-140-3p, hsa-miR-7113-3p, hsa-miR-383-5p, hsa-miR-4756-3p, hsa-miR-6784-3p, hsa-miR-3119, hsa-miR-186-5p, hsa-miR-3620-3p, hsa-miR-569, hsa-miR-488-3p, hsa-miR-425-5p, hsa-miR-4685-3p, hsa-miR-6862-3p, hsa-miR-4287, hsa-miR-3919, hsa-miR-4772-5p, hsa-miR-875-5p, hsa-miR-6875-3p, hsa-miR-30e-5p, hsa-miR-4715-5p, hsa-miR-4282, hsa-miR-6507-5p, hsa-miR-548b-3p, hsa-miR-93-5p,
hsa-miR-101-3p, hsa-miR-510-3p, hsa-miR-6865-3p, hsa-miR-2053, hsa-miR-4469
